Organism: Rattus norvegicus
Source: miEAA, miRWalk Pathways mature

microRNAs (3):
- rno-miR-133a-3p
- rno-miR-24-3p
- rno-miR-290

microRNA set: WP135 IL 6 signaling pathway
